Disease: Waardenburg syndrome type 1
Species: Xenopus tropicalis
Database: Alliance of Genome Resources disease annotations
Description: A Waardenburg syndrome characterized by autosomal dominant inheritance of congenital deafness; pigmentation anomalies of eyes, hair, and skin; and dystopia canthorum that has material basis in heterozygous mutation in the PAX3 gene on chromosome 2q36.
Identifier: DOID:0110948
Synonyms: Waardenburg's syndrome type 1; Waardenburg syndrome type I; Waardenburg syndrome with dystopia canthorum; WS1
Parent terms: is a Waardenburg syndrome
Evidence codes: IEA electronic annotation

Associated genes (2):
- mitf (melanocyte inducing transcription factor): implicated via orthology, IEA based on Mitf (Mmu)
- pax3 (paired box 3): implicated via orthology, IEA based on PAX3 (Hsa), Pax3 (Mmu)
